Organism: Mus musculus
Source: DoRothEA
Confidence scale: A (highest, curated) to E (lowest, predicted from motifs or co-expression)

Confidence C, positive mode of regulation (83):
- Elmo1 (engulfment and cell motility 1)
- Laptm5 (lysosomal-associated protein transmembrane 5)
- Kcnn4 (potassium intermediate/small conductance calcium-activated channel, subfamily N, member 4)
- Plekho1 (pleckstrin homology domain containing O1)
- St6gal1 (beta galactoside alpha 2,6 sialyltransferase 1)
- Bin1 (bridging integrator 1)
- Prr5 (proline rich 5 (renal))
- Stxbp5 (syntaxin binding protein 5 (tomosyn))
- Hlx (H2.0-like homeobox)
- Cacna1c (calcium channel, voltage-dependent, L type, alpha 1C subunit)
- Ikzf1 (IKAROS family zinc finger 1)
- Arl5c (ADP-ribosylation factor-like 5C)
- Far2 (fatty acyl CoA reductase 2)
- Vps13d (vacuolar protein sorting 13D)
- Sh3bgrl3 (SH3 domain binding glutamic acid-rich protein-like 3)
- Unc13d (unc-13 homolog D)
- Egfl7 (EGF-like domain 7)
- Cybb (cytochrome b-245, beta polypeptide)
- Ptk2b (PTK2 protein tyrosine kinase 2 beta)
- Sh2b3 (SH2B adaptor protein 3)
- St3gal2 (ST3 beta-galactoside alpha-2,3-sialyltransferase 2)
- Rab37 (RAB37, member RAS oncogene family)
- Hpcal1 (hippocalcin-like 1)
- Stab1 (stabilin 1)
- Erg (ETS transcription factor)
- Cacna2d4 (calcium channel, voltage-dependent, alpha 2/delta subunit 4)
- Cd34 (CD34 antigen)
- Rin3 (Ras and Rab interactor 3)
- Cmtm7 (CKLF-like MARVEL transmembrane domain containing 7)
- Cmklr1 (chemerin chemokine-like receptor 1)
- Stk10 (serine/threonine kinase 10)
- Pik3cg (phosphatidylinositol-4,5-bisphosphate 3-kinase catalytic subunit gamma)
- Csk (c-src tyrosine kinase)
- Itgb2 (integrin beta 2)
- Kcnab2 (potassium voltage-gated channel, shaker-related subfamily, beta member 2)
- Pced1b (PC-esterase domain containing 1B)
- Plcg2 (phospholipase C, gamma 2)
- Nsmce1 (NSE1 homolog, SMC5-SMC6 complex component)
- Ccdc88c (coiled-coil domain containing 88C)
- Cuedc1 (CUE domain containing 1)
- Fam78a (family with sequence similarity 78, member A)
- Gypc (glycophorin C)
- Sh3kbp1 (SH3-domain kinase binding protein 1)
- Rac2 (Rac family small GTPase 2)
- Csf1r (colony stimulating factor 1 receptor)
- Vav1 (vav guanine nucleotide exchange factor 1)
- Vsir (V-set immunoregulatory receptor)
- Grk2 (G protein-coupled receptor kinase 2)
- Prr5l (proline rich 5 like)
- Fmnl3 (formin-like 3)
- Dus2 (dihydrouridine synthase 2)
- Iqgap2 (IQ motif containing GTPase activating protein 2)
- Ccm2 (cerebral cavernous malformation 2)
- Prex1 (phosphatidylinositol-3,4,5-trisphosphate-dependent Rac exchange factor 1)
- Plec (plectin)
- Hivep3 (human immunodeficiency virus type I enhancer binding protein 3)
- Lmo2 (LIM domain only 2)
- Arhgap22 (Rho GTPase activating protein 22)
- Gng2 (guanine nucleotide binding protein (G protein), gamma 2)
- Pld3 (phospholipase D family member 3)
- Tmc6 (transmembrane channel-like gene family 6)
- Plxna2 (plexin A2)
- Ccnd3 (cyclin D3)
- Pram1 (PML-RAR alpha-regulated adaptor molecule 1)
- Tal1 (T cell acute lymphocytic leukemia 1)
- Chst12 (carbohydrate sulfotransferase 12)
- Cd53 (CD53 antigen)
- Hdac4 (histone deacetylase 4)
- Arhgef2 (Rho/Rac guanine nucleotide exchange factor 2)
- Tnfaip8 (tumor necrosis factor, alpha-induced protein 8)
- Dgkz (diacylglycerol kinase zeta)
- Sash3 (SAM and SH3 domain containing 3)
- Clip2 (CAP-GLY domain containing linker protein 2)
- Kctd12 (potassium channel tetramerisation domain containing 12)
- Ppp1r9b (protein phosphatase 1, regulatory subunit 9B)
- Cbfa2t3 (CBFA2/RUNX1 translocation partner 3)
- Inpp5d (inositol polyphosphate-5-phosphatase D)
- Mad1l1 (MAD1 mitotic arrest deficient 1-like 1)
- Cyth4 (cytohesin 4)
- Trpm2 (transient receptor potential cation channel, subfamily M, member 2)
- Sipa1 (signal-induced proliferation associated gene 1)
- Dysf (dysferlin)
- Arhgap25 (Rho GTPase activating protein 25)

Transcription factor: Lyl1 (lymphoblastomic leukemia 1)
